# retinitis pigmentosa 19

Organism: Xenopus tropicalis
Source: Alliance of Genome Resources disease annotations
Evidence codes: IEA electronic annotation

A retinitis pigmentosa that has material basis in mutation in the ABCA4 gene on chromosome 1p22.

Associated genes (1):
- abca4 (ATP binding cassette subfamily A member 4): implicated via orthology, IEA based on ABCA4 (Hsa), Abca4 (Mmu)

Identifier: DOID:0110354
Synonyms: RP19
Parent terms: is a autosomal recessive disease; is a retinitis pigmentosa
